Gene set: PREP
Species: Homo sapiens
Database: Harmonizome dataset Pathway Commons Protein-Protein Interactions
Description: prolyl endopeptidase. The protein encoded by this gene is a cytosolic prolyl endopeptidase that cleaves peptide bonds on the C-terminal side of prolyl residues within peptides that are up to approximately 30 amino acids long. Prolyl endopeptidases have been reported to be involved in the maturation and degradation of peptide hormones and neuropeptides. [provided by RefSeq, Jul 2008] (NCBI Entrez Gene Database, 5550)
Link: http://www.ncbi.nlm.nih.gov/gene/5550
Set type: interacting protein
Association: protein-protein associations from low-throughput or high-throughput protein-protein interaction data
Measurement: association by data aggregation

Genes (19):
- SIRT7 (sirtuin 7)
- MAX (MYC associated transcriptional regulator X)
- AVP (arginine vasopressin)
- KNG1 (kininogen 1)
- UBD (ubiquitin like modifier D)
- TAC1 (tachykinin precursor 1)
- MYC (MYC proto-oncogene, bHLH transcription factor)
- BRCA1 (BRCA1 DNA repair associated)
- OXT (oxytocin/neurophysin I prepropeptide)
- NTS (neurotensin)
- TARS1 (threonyl-tRNA synthetase 1)
- E2F1 (E2F transcription factor 1)
- UBC (ubiquitin C)
- TRAF6 (TNF receptor associated factor 6)
- GAPDH (glyceraldehyde-3-phosphate dehydrogenase)
- SUMO1 (small ubiquitin like modifier 1)
- PRKAB1 (protein kinase AMP-activated non-catalytic subunit beta 1)
- AGT (angiotensinogen)
- HLA-B (major histocompatibility complex, class I, B)
